Phenotype: resistance to chemicals: decreased (sulforaphane)
Species: Saccharomyces cerevisiae S288C
Database: Saccharomyces Genome Database phenotype annotations
Parent terms: is a resistance to chemicals: decreased

Genes whose perturbation gives this phenotype (268):
- ADA2: null, systematic mutation set PMID:32391394
- ADE1: null, systematic mutation set PMID:32391394
- ADE6: null, systematic mutation set PMID:32391394
- ADE8: null, systematic mutation set PMID:32391394
- AIM10 (putative proline--tRNA ligase AIM10): null, systematic mutation set PMID:32391394
- AIM33: null, systematic mutation set PMID:32391394
- ALF1: null, systematic mutation set PMID:32391394
- ALG6: null, systematic mutation set PMID:32391394
- AMD1: null, systematic mutation set PMID:32391394
- ARF1: null, systematic mutation set PMID:32391394
- ASC1: null, systematic mutation set PMID:32391394
- ASM4: null, systematic mutation set PMID:32391394
- ASN1: null, systematic mutation set PMID:32391394
- ATG14: null, systematic mutation set PMID:32391394
- ATP11: null, systematic mutation set PMID:32391394
- ATP2: null, systematic mutation set PMID:32391394
- ATP5: null, systematic mutation set PMID:32391394
- AVL9: null, systematic mutation set PMID:32391394
- AYR1: null, systematic mutation set PMID:32391394
- BEM2: null, systematic mutation set PMID:32391394
- BEM4: null, systematic mutation set PMID:32391394
- BRE1 (E3 ubiquitin-protein ligase BRE1): null, systematic mutation set PMID:32391394
- BRP1: null, systematic mutation set PMID:32391394
- BST1: null, systematic mutation set PMID:32391394
- BTS1: null, systematic mutation set PMID:32391394
- BUB1: null, systematic mutation set PMID:32391394
- BUD27: null, systematic mutation set PMID:32391394
- CAF40: null, systematic mutation set PMID:32391394
- CAX4: null, systematic mutation set PMID:32391394
- CBF1: null, systematic mutation set PMID:32391394
- CCS1: null, systematic mutation set PMID:32391394
- CHO2: null, systematic mutation set PMID:32391394
- CIN1: null, systematic mutation set PMID:32391394
- CIN2: null, systematic mutation set PMID:32391394
- CKB1: null, systematic mutation set PMID:32391394
- CKB2: null, systematic mutation set PMID:32391394
- CLA4: null, systematic mutation set PMID:32391394
- CLB5: null, systematic mutation set PMID:32391394
- COX11: null, systematic mutation set PMID:32391394
- CPR3: null, systematic mutation set PMID:32391394
- CPR7: null, systematic mutation set PMID:32391394
- CSE2 (Cse2p): null, systematic mutation set PMID:32391394
- CSF1 (Csf1p): null, systematic mutation set PMID:32391394
- CTF18: null, systematic mutation set PMID:32391394
- CTF4: null, systematic mutation set PMID:32391394
- DBF2: null, systematic mutation set PMID:32391394
- DBP7: null, systematic mutation set PMID:32391394
- DEF1: null, systematic mutation set PMID:32391394
- DHH1: null, systematic mutation set PMID:32391394
- DOA4: null, systematic mutation set PMID:32391394
- DOM34: null, systematic mutation set PMID:32391394
- DON1: null, systematic mutation set PMID:32391394
- DPL1: null, systematic mutation set PMID:32391394
- DYN1: null, systematic mutation set PMID:32391394
- EAF1: null, systematic mutation set PMID:32391394
- ELO3: null, systematic mutation set PMID:32391394
- ELP4: null, systematic mutation set PMID:32391394
- ELP6 (Elongator subunit ELP6): null, systematic mutation set PMID:32391394
- ERG2 (C-8 sterol isomerase ERG2): null, systematic mutation set PMID:32391394
- ERG24 (delta(14)-sterol reductase): null, systematic mutation set PMID:32391394
- ERG4: null, systematic mutation set PMID:32391394
- ERG6: null, systematic mutation set PMID:32391394
- FAB1: null, systematic mutation set PMID:32391394
- FCY22: null, systematic mutation set PMID:32391394
- FLR1: null, systematic mutation set PMID:32391394
- FTR1: null, systematic mutation set PMID:32391394
- GAS1: null, systematic mutation set PMID:32391394
- GCN5: null, systematic mutation set PMID:32391394
- GCR2: null, systematic mutation set PMID:32391394
- GCV3: null, systematic mutation set PMID:32391394
- GIM4: null, systematic mutation set PMID:32391394
- GIM5: null, systematic mutation set PMID:32391394
- GLO3: null, systematic mutation set PMID:32391394
- GND1: null, systematic mutation set PMID:32391394
- GOS1: null, systematic mutation set PMID:32391394
- GSH1: null, systematic mutation set PMID:32391394
- GUP1: null, systematic mutation set PMID:32391394
- HEK2: null, systematic mutation set PMID:32391394
- HFA1: null, systematic mutation set PMID:32391394
- HFI1: null, systematic mutation set PMID:32391394
- HHY1: null, systematic mutation set PMID:32391394
- HIT1 (Hit1p): null, systematic mutation set PMID:32391394
- HOM2: null, systematic mutation set PMID:32391394
- HOM6: null, systematic mutation set PMID:32391394
- HTD2: null, systematic mutation set PMID:32391394
- HTZ1: null, systematic mutation set PMID:32391394
- HXT1: null, systematic mutation set PMID:32391394
- ILV1: null, systematic mutation set PMID:32391394
- INP1: null, systematic mutation set PMID:32391394
- IPK1: null, systematic mutation set PMID:32391394
- IRA2: null, systematic mutation set PMID:32391394
- IRC15: null, systematic mutation set PMID:32391394
- IST1: null, systematic mutation set PMID:32391394
- IXR1: null, systematic mutation set PMID:32391394
- KRE1: null, systematic mutation set PMID:32391394
- LDB19: null, systematic mutation set PMID:32391394
- LEM3: null, systematic mutation set PMID:32391394
- LIP5: null, systematic mutation set PMID:32391394
- LOA1: null, systematic mutation set PMID:32391394
- MBP1: null, systematic mutation set PMID:32391394
- MCK1: null, systematic mutation set PMID:32391394
- MED2: null, systematic mutation set PMID:32391394
- MHR1: null, systematic mutation set PMID:32391394
- MKS1: null, systematic mutation set PMID:32391394
- MMS22: null, systematic mutation set PMID:32391394
- MOG1: null, systematic mutation set PMID:32391394
- MRE11: null, systematic mutation set PMID:32391394
- MRF1 (Mrf1p): null, systematic mutation set PMID:32391394
- MRP10: null, systematic mutation set PMID:32391394
- MRP51: null, systematic mutation set PMID:32391394
- MRPL17 (mitochondrial 54S ribosomal protein mL46 MRPL17): null, systematic mutation set PMID:32391394
- MRPL23: null, systematic mutation set PMID:32391394
- MRPL4: null, systematic mutation set PMID:32391394
- MRPS16 (mitochondrial 37S ribosomal protein bS16m MRPS16): null, systematic mutation set PMID:32391394
- MRPS28: null, systematic mutation set PMID:32391394
- MRPS9: null, systematic mutation set PMID:32391394
- MRS4: null, systematic mutation set PMID:32391394
- MSN5 (karyopherin MSN5): null, systematic mutation set PMID:32391394
- MTF2: null, systematic mutation set PMID:32391394
- MTQ2 (S-adenosylmethionine-dependent methyltransferase): null, systematic mutation set PMID:32391394
- NBP2: null, systematic mutation set PMID:32391394
- NGG1: null, systematic mutation set PMID:32391394
- NIS1: null, systematic mutation set PMID:32391394
- NKP2: null, systematic mutation set PMID:32391394
- NOT3: null, systematic mutation set PMID:32391394
- NPL3: null, systematic mutation set PMID:32391394
- NPL6: null, systematic mutation set PMID:32391394
- NUP170: null, systematic mutation set PMID:32391394
- OAR1 (3-oxoacyl-): null, systematic mutation set PMID:32391394
- OPI3: null, systematic mutation set PMID:32391394
- OST4: null, systematic mutation set PMID:32391394
- OXA1: null, systematic mutation set PMID:32391394
- OYE3: null, systematic mutation set PMID:32391394
- PAC2 (Pac2p): null, systematic mutation set PMID:32391394
- PAF1 (Paf1p): null, systematic mutation set PMID:32391394
- PAT1: null, systematic mutation set PMID:32391394
- PEX31: null, systematic mutation set PMID:32391394
- PEX5: null, systematic mutation set PMID:32391394
- PEX6: null, systematic mutation set PMID:32391394
- PFD1: null, systematic mutation set PMID:32391394
- PFK2: null, systematic mutation set PMID:32391394
- PGD1: null, systematic mutation set PMID:32391394
- PKR1 (Pkr1p): null, systematic mutation set PMID:32391394
- PMR1: null, systematic mutation set PMID:32391394
- PMT2: null, systematic mutation set PMID:32391394
- POL32: null, systematic mutation set PMID:32391394
- POP2 (CCR4-NOT core DEDD family RNase subunit POP2): null, systematic mutation set PMID:32391394
- PRM7: null, systematic mutation set PMID:32391394
- PRM8: null, systematic mutation set PMID:32391394
- PRS3: null, systematic mutation set PMID:32391394
- PSY4: null, systematic mutation set PMID:32391394
- PTC1: null, systematic mutation set PMID:32391394
- PTC6: null, systematic mutation set PMID:32391394
- PTH2: null, systematic mutation set PMID:32391394
- QCR7: null, systematic mutation set PMID:32391394
- RAD50: null, systematic mutation set PMID:32391394
- RAD51: null, systematic mutation set PMID:32391394
- RAD52: null, systematic mutation set PMID:32391394
- RAD54: null, systematic mutation set PMID:32391394
- RAD6: null, systematic mutation set PMID:32391394
- REF2: null, systematic mutation set PMID:32391394
- REG1: null, systematic mutation set PMID:32391394
- RIM1: null, systematic mutation set PMID:32391394
- RIP1: null, systematic mutation set PMID:32391394
- RML2: null, systematic mutation set PMID:32391394
- RNY1: null, systematic mutation set PMID:32391394
- RPB9: null, systematic mutation set PMID:32391394
- RPE1: null, systematic mutation set PMID:32391394
- RPL11B: null, systematic mutation set PMID:32391394
- RPL1B: null, systematic mutation set PMID:32391394
- RPL21A: null, systematic mutation set PMID:32391394
- RPL22A: null, systematic mutation set PMID:32391394
- RPL24A: null, systematic mutation set PMID:32391394
- RPL43A: null, systematic mutation set PMID:32391394
- RPN4: null, systematic mutation set PMID:32391394
- RPS17A: null, systematic mutation set PMID:32391394
- RPS25A: null, systematic mutation set PMID:32391394
- RPS26B (40S ribosomal protein eS26 RPS26B): null, systematic mutation set PMID:32391394
- RPS27B: null, systematic mutation set PMID:32391394
- RPS9B (40S ribosomal protein uS4 RPS9B): null, systematic mutation set PMID:32391394
- RRF1: null, systematic mutation set PMID:32391394
- RSC2: null, systematic mutation set PMID:32391394
- RSM22: null, systematic mutation set PMID:32391394
- RSM23: null, systematic mutation set PMID:32391394
- RTG3: null, systematic mutation set PMID:32391394
- RTS1: null, systematic mutation set PMID:32391394
- RTT103: null, systematic mutation set PMID:32391394
- RTT109: null, systematic mutation set PMID:32391394
- SAC1: null, systematic mutation set PMID:32391394
- SAC6: null, systematic mutation set PMID:32391394
- SHP1: null, systematic mutation set PMID:32391394
- SIC1: null, systematic mutation set PMID:32391394
- SIT4: null, systematic mutation set PMID:32391394
- SLT2: null, systematic mutation set PMID:32391394
- SND3: null, systematic mutation set PMID:32391394
- SNF12: null, systematic mutation set PMID:32391394
- SNF5 (Snf5p): null, systematic mutation set PMID:32391394
- SNF8: null, systematic mutation set PMID:32391394
- SOD1: null, systematic mutation set PMID:32391394
- SPG1: null, systematic mutation set PMID:32391394
- SPO21: null, systematic mutation set PMID:32391394
- SPT20: null, systematic mutation set PMID:32391394
- SSD1: null, systematic mutation set PMID:32391394
- SSF1: null, systematic mutation set PMID:32391394
- SSZ1: null, systematic mutation set PMID:32391394
- STE11: null, systematic mutation set PMID:32391394
- STO1: null, systematic mutation set PMID:32391394
- SUR2: null, systematic mutation set PMID:32391394
- SWF1: null, systematic mutation set PMID:32391394
- SWI3: null, systematic mutation set PMID:32391394
- SWI6: null, systematic mutation set PMID:32391394
- TAF14: null, systematic mutation set PMID:32391394
- TED1: null, systematic mutation set PMID:32391394
- THP1: null, systematic mutation set PMID:32391394
- TIF3: null, systematic mutation set PMID:32391394
- TKL1: null, systematic mutation set PMID:32391394
- TLG2 (t-SNARE syntaxin TLG2): null, systematic mutation set PMID:32391394
- TNA1: null, systematic mutation set PMID:32391394
- TOM5: null, systematic mutation set PMID:32391394
- TPO2: null, systematic mutation set PMID:32391394
- TPS2: null, systematic mutation set PMID:32391394
- TRK1 (Trk1p): null, systematic mutation set PMID:32391394
- TRM1: null, systematic mutation set PMID:32391394
- TRM13: null, systematic mutation set PMID:32391394
- TRM9: null, systematic mutation set PMID:32391394
- TUB3: null, systematic mutation set PMID:32391394
- UBP13: null, systematic mutation set PMID:32391394
- UBP15: null, systematic mutation set PMID:32391394
- UBP3 (mRNA-binding ubiquitin-specific protease UBP3): null, systematic mutation set PMID:32391394
- UBP8: null, systematic mutation set PMID:32391394
- UBX2: null, systematic mutation set PMID:32391394
- UBX3: null, systematic mutation set PMID:32391394
- UME6: null, systematic mutation set PMID:32391394
- UTR1: null, systematic mutation set PMID:32391394
- VAC8: null, systematic mutation set PMID:32391394
- VAM3: null, systematic mutation set PMID:32391394
- VAM6: null, systematic mutation set PMID:32391394
- VAN1 (Van1p): null, systematic mutation set PMID:32391394
- VID27: null, systematic mutation set PMID:32391394
- VIP1: null, systematic mutation set PMID:32391394
- VMA1: null, systematic mutation set PMID:32391394
- VMA16: null, systematic mutation set PMID:32391394
- VMA2: null, classical genetics PMID:32391394; null, systematic mutation set PMID:32391394
- VMA22: null, systematic mutation set PMID:32391394
- VMA4: null, systematic mutation set PMID:32391394
- VMS1: null, systematic mutation set PMID:32391394
- VPH1: null, systematic mutation set PMID:32391394
- VPH2: null, systematic mutation set PMID:32391394
- VPS1: null, systematic mutation set PMID:32391394
- VPS25: null, systematic mutation set PMID:32391394
- VPS28: null, systematic mutation set PMID:32391394
- VPS3: null, systematic mutation set PMID:32391394
- VPS36: null, systematic mutation set PMID:32391394
- VPS4: null, systematic mutation set PMID:32391394
- VPS41: null, systematic mutation set PMID:32391394
- VPS45: null, systematic mutation set PMID:32391394
- VPS5: null, systematic mutation set PMID:32391394
- VPS9 (guanine nucleotide exchange factor VPS9): null, systematic mutation set PMID:32391394
- VTS1: null, systematic mutation set PMID:32391394
- WHI3: null, systematic mutation set PMID:32391394
- XRN1: null, systematic mutation set PMID:32391394
- YAF9: null, systematic mutation set PMID:32391394
- YAP1: null, systematic mutation set PMID:32391394
- YAP3: null, systematic mutation set PMID:32391394
- YDJ1: null, systematic mutation set PMID:32391394
- YPK1: null, systematic mutation set PMID:32391394
- YVH1: null, systematic mutation set PMID:32391394
- ZWF1: null, systematic mutation set PMID:32391394
